ZNF813 (Homo sapiens): relations recorded in curated interaction databases

ZNF813 interacts with ARHGAP24 (BioGRID) [PMID 36168627]; H3C1 (BioGRID) [PMID 36089195]; H3C10 (BioGRID) [PMID 36089195]; H3C11 (BioGRID) [PMID 36089195]; H3C12 (BioGRID) [PMID 36089195]; H3C2 (BioGRID) [PMID 36089195]; H3C3 (BioGRID) [PMID 36089195]; H3C4 (BioGRID) [PMID 36089195]; H3C6 (BioGRID) [PMID 36089195]; H3C7 (BioGRID) [PMID 36089195]; H3C8 (BioGRID) [PMID 36089195]; MAPK6 (IntAct/BioGRID) [PMID 28514442, 33961781]; NOTCH2 (BioGRID) [PMID 33961781]; PURG (BioGRID) [PMID 33961781]; RNF4 (BioGRID) [PMID 29180619]; RPL13 (BioGRID) [PMID 33961781]; TRIM28 (BioGRID) [PMID 33961781]; ZNF224 (IntAct/BioGRID) [PMID 28514442]; ZNF324B (BioGRID) [PMID 33961781]; ZNF467 (BioGRID) [PMID 33961781]; ZNF653 (BioGRID) [PMID 33961781]; ZNF764 (BioGRID) [PMID 33961781]; ZNF816 (IntAct/BioGRID) [PMID 28514442, 33961781].